Organism: Homo sapiens
Source: Enrichr library Rummagene transcription factors
Set type: gene sets mined from supplementary tables of open-access papers
Resource: https://rummagene.com/

Genes (23):
- APOA4 (apolipoprotein A4)
- ARHGEF7 (Rho guanine nucleotide exchange factor 7)
- COX6C (cytochrome c oxidase subunit 6C)
- ELF3 (E74 like ETS transcription factor 3)
- GADD45B (growth arrest and DNA damage inducible beta)
- HSD17B10 (hydroxysteroid 17-beta dehydrogenase 10)
- HTRA2 (HtrA serine peptidase 2)
- HUS1 (HUS1 checkpoint clamp component)
- IL18RAP (interleukin 18 receptor accessory protein)
- JUP (junction plakoglobin)
- MAP3K1 (mitogen-activated protein kinase kinase kinase 1)
- MAST4 (microtubule associated serine/threonine kinase family member 4)
- NKIRAS1 (NFKB inhibitor interacting Ras like 1)
- PLAGL1 (PLAG1 like zinc finger 1)
- PLAU (plasminogen activator, urokinase)
- RRAS (RAS related)
- RRP9 (ribosomal RNA processing 9, U3 small nucleolar RNA binding protein)
- SELE (selectin E)
- SGK1 (serum/glucocorticoid regulated kinase 1)
- SRI (sorcin)
- STARD4 (StAR related lipid transfer domain containing 4)
- TNFAIP3 (TNF alpha induced protein 3)
- ZBTB16 (zinc finger and BTB domain containing 16)

Gene set: PMC8724844-bt-30-1-98-supple2.xlsx-Hallmark pathways-MSC MSC
Study: PMC8724844
